Organism: Homo sapiens
Source: Enrichr library BioPlex 2017
Set type: proteins that physically interact with the named protein or belong to its complex
Resource: http://bioplex.hms.harvard.edu/

Genes (23):
- ATP12A (ATPase H+/K+ transporting non-gastric alpha2 subunit)
- ATP2B4 (ATPase plasma membrane Ca2+ transporting 4)
- BTRC (beta-transducin repeat containing E3 ubiquitin protein ligase)
- EXTL3 (exostosin like glycosyltransferase 3)
- FAM8A1 (family with sequence similarity 8 member A1)
- FBXW11 (F-box and WD repeat domain containing 11)
- HECW2 (HECT, C2 and WW domain containing E3 ubiquitin protein ligase 2)
- HSPA12A (heat shock protein family A (Hsp70) member 12A)
- ITCH (itchy E3 ubiquitin protein ligase)
- KCNIP2 (potassium voltage-gated channel interacting protein 2)
- LEMD3 (LEM domain containing 3)
- MMS19 (MMS19 cytosolic iron-sulfur assembly component)
- NDUFB8 (NADH:ubiquinone oxidoreductase subunit B8)
- NDUFC2 (NADH:ubiquinone oxidoreductase subunit C2)
- NEDD4 (NEDD4 E3 ubiquitin protein ligase)
- NEDD4L (NEDD4 like E3 ubiquitin protein ligase)
- SLC30A7 (solute carrier family 30 member 7)
- SLC39A11 (solute carrier family 39 member 11)
- SYVN1 (synoviolin 1)
- WWOX (WW domain containing oxidoreductase)
- WWP1 (WW domain containing E3 ubiquitin protein ligase 1)
- ZDHHC13 (zDHHC palmitoyltransferase 13)
- ZDHHC6 (zDHHC palmitoyltransferase 6)

Gene list: WBP1
